Organism: Homo sapiens
Source: Harmonizome dataset Pathway Commons Protein-Protein Interactions
Set type: interacting protein
Association: protein-protein associations from low-throughput or high-throughput protein-protein interaction data
Measurement: association by data aggregation

Genes (8):
- CUL3 (cullin 3)
- SUCLG2 (succinate-CoA ligase GDP-forming subunit beta)
- AURKA (aurora kinase A)
- CDK2 (cyclin dependent kinase 2)
- OAZ1 (ornithine decarboxylase antizyme 1)
- AJUBA (ajuba LIM protein)
- UBC (ubiquitin C)
- SUCLG1 (succinate-CoA ligase GDP/ADP-forming subunit alpha)

Gene list: AURKAIP1
aurora kinase A interacting protein 1.  (NCBI Entrez Gene Database, 54998)
Link: http://www.ncbi.nlm.nih.gov/gene/54998
